GO term: circadian sleep/wake cycle
Species: Rattus norvegicus
Database: Gene Ontology annotations
Description: The cycle from wakefulness through an orderly succession of sleep states and stages that occurs on an approximately 24 hour rhythm.
Identifier: GO:0042745
Parent terms: is a circadian behavior
Child terms with annotated genes: circadian sleep/wake cycle process (4)
Aspect: biological process
Evidence codes: IDA direct assay; IEA electronic annotation; IEP expression pattern; IMP mutant phenotype; ISO sequence orthology

Genes annotated directly (6):
- Bloc1s6 (biogenesis of lysosomal organelles complex 1 subunit 6): involved in, IEA
- Npas2 (neuronal PAS domain protein 2): acts upstream of or within, ISO
- Nlgn3 (neuroligin 3): involved in, IMP PMID:28958035
- Cntnap2 (contactin associated protein 2): involved in, ISO
- Th (tyrosine hydroxylase): involved in, IEP PMID:20980612
- Ahcy (adenosylhomocysteinase): involved in, IDA PMID:8330191

Further genes annotated to more specific terms (4):
Btbd9, Hcrtr2, Pln, Gabrb3
